Organism: Mus musculus
Source: Gene Ontology annotations
Aspect: biological process
Evidence codes: IBA biological aspect of ancestor; IDA direct assay; IEA electronic annotation; IGI genetic interaction; IMP mutant phenotype; ISO sequence orthology

Genes annotated directly (22):
- Pdzd7 (PDZ domain containing 7): acts upstream of or within, IMP (occurs in cochlear outer hair cell; occurs in cochlea) PMID:24334608
- Rest (RE1-silencing transcription factor): involved in, IMP PMID:29961578
- Kcnq1 (potassium voltage-gated channel, subfamily Q, member 1): involved in, IMP PMID:15891643
- Ptprq (protein tyrosine phosphatase receptor type Q): acts upstream of or within, IMP PMID:22357859 | involved in, IBA
- Atp2b2 (ATPase, Ca++ transporting, plasma membrane 2): acts upstream of or within, IMP (occurs in auditory hair cell; occurs in cochlea) PMID:16529873
- Tmc1 (transmembrane channel-like gene family 1): acts upstream of or within, IGI with Tmc2 PMID:22105175; IMP PMID:22105175; IMP PMID:23871232 | involved in, IBA
- Lhfpl5 (lipoma HMGIC fusion partner-like 5): acts upstream of or within, IMP (occurs in cochlear outer hair cell; occurs in organ of Corti) PMID:23217710
- Pjvk (pejvakin): acts upstream of or within, IMP (occurs in cochlear outer hair cell) PMID:28089576
- Whrn (whirlin): involved in, IDA PMID:20502675
- Myc (Myc proto-oncogene, bHLH transcription factor): acts upstream of or within, IMP PMID:17523175
- Pcdh15 (protocadherin 15): acts upstream of or within, IMP (occurs in cochlear inner hair cell; occurs in organ of Corti) PMID:16481439; IMP (occurs in cochlear outer hair cell; occurs in organ of Corti) PMID:16481439; IMP (occurs in cochlear outer hair cell; occurs in cochlea) PMID:21427143
- Kit (Kit proto-oncogene receptor tyrosine kinase): involved in, IMP PMID:15731517
- Hpn (hepsin): involved in, IMP PMID:17620368; IMP PMID:17918732; IMP PMID:20683358
- Chrna9 (cholinergic receptor, nicotinic, alpha polypeptide 9): acts upstream of or within, IMP PMID:18077337
- Slc12a2 (solute carrier family 12, member 2): acts upstream of or within, IMP (occurs in auditory hair cell; occurs in cochlea) PMID:16529873
- Strc (stereocilin): acts upstream of or within, IMP PMID:18849963
- Col11a1 (collagen, type XI, alpha 1): involved in, IEA; ISO
- Tmc2 (transmembrane channel-like gene family 2): acts upstream of or within, IGI with Tmc1 PMID:22105175 | involved in, IBA; IEA; ISO
- Mkks (McKusick-Kaufman syndrome): acts upstream of or within, IMP (occurs in cochlear outer hair cell; occurs in organ of Corti) PMID:16170314
- Sox2 (SRY (sex determining region Y)-box 2): acts upstream of or within, IMP (occurs in auditory hair cell; occurs in organ of Corti) PMID:15846349
- Chrna10 (cholinergic receptor, nicotinic, alpha polypeptide 10): acts upstream of or within, IMP PMID:18077337
- Adgrv1 (adhesion G protein-coupled receptor V1): acts upstream of or within, IMP (occurs in cochlear inner hair cell; occurs in organ of Corti) PMID:16775142; IMP (occurs in cochlear outer hair cell; occurs in organ of Corti) PMID:16775142

GO term: detection of mechanical stimulus involved in sensory perception of sound
The series of events involved in the perception of sound vibration in which the vibration is received and converted into a molecular signal.
Identifier: GO:0050910
Synonyms: detection of sound; hearing, sensory transduction of sound; perception of sound, detection of mechanical stimulus; perception of sound, sensory detection of mechanical stimulus; perception of sound, sensory transduction of mechanical stimulus; sensory detection of mechanical stimulus during perception of sound
Parent terms: is a nervous system process; is a detection of mechanical stimulus involved in sensory perception; part of sensory perception of sound
